Organism: Canis lupus familiaris
Source: Gene Ontology annotations
Aspect: molecular function
Evidence codes: IEA electronic annotation

Genes annotated directly (2):
- USP36 (ubiquitin specific peptidase 36): enables, IEA
- USP49 (ubiquitin specific peptidase 49): enables, IEA

GO term: histone H2B deubiquitinase activity
A histone deubiquitinase that cleaves ubiquitin from a histone H2B protein to which it is conjugated.
Identifier: GO:0140936
Parent terms: is a histone deubiquitinase activity
